Organism: Danio rerio
Source: Gene Ontology annotations
Aspect: biological process
Evidence codes: IGI genetic interaction; IMP mutant phenotype

Genes annotated directly (18):
- pdlim7 (PDZ and LIM domain 7): acts upstream of or within, IGI with ZFIN:ZDB-GENO-080813-1, ZFIN:ZDB-MRPHLNO-100524-7 PMID:19895804
- ccdc40 (coiled-coil domain 40 molecular ruler complex subunit): acts upstream of or within, IMP PMID:9334285
- cemip2 (cell migration inducing hyaluronidase 2): acts upstream of or within, IMP PMID:21896629; IMP PMID:21896630
- pkd2 (polycystic kidney disease 2): acts upstream of or within, IMP PMID:9334285
- mef2cb (myocyte enhancer factor 2cb): acts upstream of or within, IMP PMID:21466801
- chrd (chordin): acts upstream of or within, IMP PMID:9334285
- smad5 (SMAD family member 5): acts upstream of or within, IMP PMID:9334285
- cacnb2a (calcium voltage-gated channel auxiliary subunit beta 2a): acts upstream of or within, IMP PMID:22274990
- tbx5a (T-box transcription factor 5a): acts upstream of or within, IGI with ZFIN:ZDB-GENO-080813-1, ZFIN:ZDB-MRPHLNO-100524-7 PMID:19895804; IMP PMID:19895804
- dnaaf1 (dynein axonemal assembly factor 1): acts upstream of or within, IMP PMID:9334285
- s1pr2 (sphingosine-1-phosphate receptor 2): acts upstream of or within, IGI with enpp2, ZFIN:ZDB-MRPHLNO-070911-3 PMID:24451492; IMP PMID:24451492
- tbxta (T-box transcription factor Ta): acts upstream of or within, IMP PMID:9334285
- spns2 (SPNS lysolipid transporter 2, sphingosine-1-phosphate): acts upstream of or within, IGI with enpp2, ZFIN:ZDB-MRPHLNO-090423-1 PMID:24451492; IMP PMID:24451492
- dzip1 (DAZ interacting zinc finger protein 1): acts upstream of or within, IMP PMID:9334285
- tbx1 (T-box transcription factor 1): acts upstream of or within, IMP PMID:20529560
- acvr1l (activin A receptor, type 1 like): acts upstream of or within, IMP PMID:9334285
- dnaaf11 (dynein axonemal assembly factor 11): acts upstream of or within, IMP PMID:9334285
- foxh1 (forkhead box H1): acts upstream of or within, IMP PMID:9334285

Further genes annotated to more specific terms (77):
- snx10a (sorting nexin 10a)
- rbm24b (RNA binding motif protein 24b)
- popdc1 (popeye domain cAMP effector 1)
- smo (smoothened, frizzled class receptor)
- rp2 (RP2 activator of ARL3 GTPase)
- foxk2b (forkhead box K2b)
- nucleolin (nucleolin multifunctional protein)
- nipblb (NIPBL cohesin loading factor b)
- vdra (vitamin D receptor a)
- zfpm1 (zinc finger protein, FOG family member 1)
- foxk2a (forkhead box K2a)
- sap30l (sap30-like)
- nkd1 (NKD inhibitor of WNT signaling pathway 1)
- cc2d1a (coiled-coil and C2 domain containing 1A)
- foxj1a (forkhead box J1a)
- myo1d (myosin 1D)
- gsk3ba (glycogen synthase kinase 3 beta, genome duplicate a)
- cald1b (caldesmon 1b)
- bmpr2a (bone morphogenetic protein receptor type 2a)
- meis1b (Meis homeobox 1 b)
- ndrg4 (NDRG family member 4)
- wnt11f2 (wnt 11, family member 2)
- nphp3 (nephronophthisis 3)
- grk5l (G protein-coupled receptor kinase 5 like)
- mical2b (microtubule associated monooxygenase, calponin and LIM domain containing 2b)
- spaw (southpaw)
- wtip (WT1 interacting protein)
- hace1 (HECT domain and ankyrin repeat containing E3 ubiquitin protein ligase 1)
- gpr22a (G protein-coupled receptor 22a)
- llgl1 (LLGL scribble cell polarity complex component 1)
- alcama (activated leukocyte cell adhesion molecule a)
- apex1 (apurinic/apyrimidinic endodeoxyribonuclease 1)
- popdc2 (popeye domain cAMP effector 2)
- smyd4 (SET and MYND domain containing 4)
- bbs4 (Bardet-Biedl syndrome 4)
- cep162 (centrosomal protein 162)
- tafazzin (tafazzin, phospholipid-lysophospholipid transacylase)
- pak1 (p21 protein (Cdc42/Rac)-activated kinase 1)
- ube2ib (ubiquitin-conjugating enzyme E2Ib)
- ep300b (EP300 lysine acetyltransferase b)
- rad21a (RAD21 cohesin complex component a)
- vdrb (vitamin D receptor b)
- nipbla (NIPBL cohesin loading factor a)
- cxxc5a (CXXC finger protein 5a)
- ttc8 (tetratricopeptide repeat domain 8)
- dand5 (DAN domain BMP antagonist family member 5)
- apc (APC regulator of WNT signaling pathway)
- ube2ia (ubiquitin-conjugating enzyme E2Ia)
- camk2g1 (calcium/calmodulin dependent protein kinase II gamma 1)
- adap2 (ArfGAP with dual PH domains 2)
- scn12aa (sodium channel, voltage gated, type XII, alpha a)
- rangrf (RAN guanine nucleotide release factor)
- camk2a (calcium/calmodulin dependent protein kinase II alpha)
- atp6v0d1 (ATPase H+ transporting V0 subunit d1)
- tbx20 (T-box transcription factor 20)
- hand2 (heart and neural crest derivatives expressed 2)
- bbs5 (Bardet-Biedl syndrome 5)
- foxj1b (forkhead box J1b)
- cep104 (centrosomal protein 104)
- foxn4 (forkhead box N4)
- atp2a2a (ATPase sarcoplasmic/endoplasmic reticulum Ca2+ transporting 2a)
- setdb2 (SET domain bifurcated histone lysine methyltransferase 2)
- chd7 (chromodomain helicase DNA binding protein 7)
- shha (sonic hedgehog signaling molecule a)
- gdf3 (growth differentiation factor 3)
- tbx2b (T-box transcription factor 2b)
- atoh8 (atonal bHLH transcription factor 8)
- invs (inversin)
- cenpf (centromere protein F)
- nek8 (NIMA-related kinase 8)
- skia (SKI proto-oncogene a)
- mkks (MKKS centrosomal shuttling protein)
- fn1a (fibronectin 1a)
- nkx2-5 (NK2 homeobox 5)
- ppp2r3a (protein phosphatase 2, regulatory subunit B'', alpha)
- pkp2 (plakophilin 2)
- rbm24a (RNA binding motif protein 24a)

GO term: embryonic heart tube morphogenesis
The process in which the anatomical structures of the embryonic heart tube are generated and organized. The embryonic heart tube is an epithelial tube that will give rise to the mature heart.
Identifier: GO:0003143
Parent terms: is a embryonic morphogenesis; is a epithelial tube morphogenesis; part of heart morphogenesis; part of embryonic heart tube development; part of embryonic organ morphogenesis
Child terms with annotated genes: heart looping (82); embryonic heart tube formation (1); heart jogging (27)
